Organism: Candida albicans SC5314
Source: Gene Ontology annotations
Aspect: molecular function
Evidence codes: IBA biological aspect of ancestor

Genes annotated directly (2):
- CAALFM_C107820WA (uncharacterized protein): enables, IBA
- CTP1 (Ctp1p): enables, IBA

GO term: citrate secondary active transmembrane transporter activity
Enables the transfer of citrate from one side of a membrane to the other, up its concentration gradient. The transporter binds the solute and undergoes a series of conformational changes. Transport works equally well in either direction and is driven by a chemiosmotic source of energy. Secondary active transporters include symporters and antiporters.
Identifier: GO:0071913
Synonyms: citrate carrier activity
Parent terms: is a tricarboxylate secondary active transmembrane transporter activity; is a citrate transmembrane transporter activity
